Organism: Homo sapiens
Source: MSigDB 2026.2.Hs, Reactome pathways

Members (40):
CALM1 CALM2 CALM3 CASP4 COL4A1 COL4A2 COL4A3 COL4A4 COL4A5 COL4A6 COL5A1 COL5A2 COL5A3 EPCAM FN1 GBP1 GBP2 GBP3 GBP4 GBP6 HBA1 HBA2 HBB LAMA1 LAMA2
LAMA3 LAMA4 LAMA5 LAMB1 LAMB2 LAMB3 LAMC1 LAMC2 LAMC3 RPS27A UBA52 UBB UBC UBE2D2 UPK1A

Set: REACTOME_INFECTION_WITH_ENTEROBACTERIA
Infection with Enterobacteria
Exact source: R-HSA-9640148
